Gene list: novikoff ascites tumor cell
Species: Homo sapiens
Database: Harmonizome dataset TISSUES Text-mining Tissue Protein Expression Evidence Scores
Set type: tissue
Association: protein-tissue associations from automated text-mining of biomedical literature
Measurement: association by text-mining

Genes (14):
- ADSS2 (adenylosuccinate synthase 2)
- RER1 (retention in endoplasmic reticulum sorting receptor 1)
- HK1 (hexokinase 1)
- CSNK2B (casein kinase 2 beta)
- MGAT5 (alpha-1,6-mannosylglycoprotein 6-beta-N-acetylglucosaminyltransferase)
- LGALS7 (galectin 7)
- ALK (ALK receptor tyrosine kinase)
- CSN1S1 (casein alpha s1)
- TXN (thioredoxin)
- PYGB (glycogen phosphorylase B)
- PYGL (glycogen phosphorylase L)
- FTL (ferritin light chain)
- PYGM (glycogen phosphorylase, muscle associated)
- FTH1 (ferritin heavy chain 1)
